15950496-Table3a
Homo sapiens, Harmonizome dataset GeneSigDB Published Gene Signatures

Study: PMID:15950496
Link: http://genesigdb.org/genesigdb/signaturedetail.jsp?signatureId=15950496-Table3a
Set type: PubMedID
Association: gene-PubMedID associations by PubMedID of publication reporting gene signature
Measurement: association by data aggregation

Genes (19):
ATF2, BMP4, CAT, CHI3L2, DLX5, HAPLN1, HLA-B, IL6, MMP1, MMP13, MMP3, NFKB1, PPARG, PRKDC, RELA, SLC25A28, SMAD1, SMAD3, TNFAIP6
